Gene list: GOCC_IMMUNOGLOBULIN_COMPLEX
Species: Mus musculus
Database: MSigDB 2026.2.Mm, GO cellular component
Description: immunoglobulin complex
Exact source: GO:0019814

Members (138):
Cd79a, Cd79b, Igha, Ighd, Ighe, Ighg1, Ighg2b, Ighg2c, Ighg3, Ighm, Igkc, Igkv1-110, Igkv1-117, Igkv1-122, Igkv1-131, Igkv1-132, Igkv1-133, Igkv1-135, Igkv1-88, Igkv10-94, Igkv10-95, Igkv10-96, Igkv11-125, Igkv12-41, Igkv12-44,
Igkv12-46, Igkv13-84, Igkv13-85, Igkv14-111, Igkv15-103, Igkv16-104, Igkv17-121, Igkv17-127, Igkv18-36, Igkv2-109, Igkv2-112, Igkv2-137, Igkv20-101-2, Igkv3-1, Igkv3-10, Igkv3-12, Igkv3-2, Igkv3-3, Igkv3-4, Igkv3-5, Igkv3-7, Igkv3-9, Igkv4-50, Igkv4-51, Igkv4-53,
Igkv4-55, Igkv4-57, Igkv4-57-1, Igkv4-58, Igkv4-59, Igkv4-61, Igkv4-63, Igkv4-68, Igkv4-69, Igkv4-70, Igkv4-72, Igkv4-74, Igkv4-78, Igkv4-79, Igkv4-80, Igkv4-81, Igkv4-90, Igkv4-91, Igkv4-92, Igkv5-37, Igkv5-39, Igkv5-43, Igkv5-45, Igkv5-48, Igkv6-13,
Igkv6-14, Igkv6-15, Igkv6-17, Igkv6-20, Igkv6-23, Igkv6-25, Igkv6-32, Igkv7-33, Igkv8-18, Igkv8-19, Igkv8-21, Igkv8-24, Igkv8-26, Igkv8-27, Igkv8-28, Igkv8-30, Igkv8-34, Igkv9-120, Igkv9-123, Igkv9-124, Igkv9-129, Iglc1, Iglc2, Iglc3, Igll1,
Iglv1, Iglv2, Iglv3, Jchain, Lime1, Pigr, Syk, Trav12-1, Trav12-2, Trav12-3, Trav15-1-dv6-1, Trav16, Trav16d-dv11, Trav16n, Trav17, Trav6-1, Trav6-2, Trav6-5, Trav6-7-dv9, Trav6d-3, Trav6d-4, Trav6d-5, Trav6d-7, Trav6n-5, Trav6n-6,
Trav6n-7, Trav9-1, Trav9-2, Trav9-4, Trav9d-1, Trav9d-4, Trav9n-4, Trdv2-1, Trdv2-2, Trdv4, Trdv5, Vpreb1a, Vpreb1b
